(±)-HIP-B
Homo sapiens, Probes & Drugs

Targets (10):
- GRIK2 (glutamate ionotropic receptor kainate type subunit 2): biochemical pActivity 4.34
- GRIA4 (glutamate ionotropic receptor AMPA type subunit 4): biochemical pActivity 4.46
- GRIK4 (glutamate ionotropic receptor kainate type subunit 4): biochemical pActivity 4.34
- GRIA2 (glutamate ionotropic receptor AMPA type subunit 2): biochemical pActivity 4.46
- GRIA3 (glutamate ionotropic receptor AMPA type subunit 3): biochemical pActivity 4.46
- GRIK5 (glutamate ionotropic receptor kainate type subunit 5): biochemical pActivity 4.34
- GRIA1 (glutamate ionotropic receptor AMPA type subunit 1): biochemical pActivity 4.46
- GRIK3 (glutamate ionotropic receptor kainate type subunit 3): biochemical pActivity 4.34
- GRIK1 (glutamate ionotropic receptor kainate type subunit 1): biochemical pActivity 4.34
- ALOX15 (arachidonate 15-lipoxygenase): biochemical pActivity 4.4
